Organism: Caenorhabditis elegans
Source: Gene Ontology annotations
Aspect: molecular function
Evidence codes: IBA biological aspect of ancestor; IEA electronic annotation; NAS non-traceable author statement

Genes annotated directly (2):
- Y71F9AL.1 (tRNA (guanine(10)-N(2))-methyltransferase TRMT11): enables, IEA; IBA
- damt-1: enables, IEA; IBA

Genes annotated directly: enables, IEA (41):
homt-1, F45G2.9, Y17G7B.18, nsun-1, C23G10.7, trmt-10A, nsun-4, anmt-2, dot-1.5, prmt-5, nsun-5, M142.8, dot-1.3, metl-6, coq-5, rrp-8, T13G4.4, nsun-2, anmt-3, lcmt-1, prmt-7, cmtr-2, strm-1, Y49A3A.3, metl-5,
Y45F3A.9, cmtr-1, dot-1.2, anmt-1, F29B9.1, dph-5, F33A8.4, fib-1, dot-1.4, metl-17, tgs-1, H06I04.3, R74.7, metl-2, mett-10, mtq-2

Genes annotated directly: enables, IBA (4):
C51E3.9, H20J04.9, nemt-1, C04F5.8

Complexes and other annotated entities (1):
- ZFP-1(AF10)/DOT-1 complex: enables, NAS PMID:23806335

Further genes annotated to more specific terms (82):
- pmt-2 (Phosphoethanolamine N-methyltransferase 2)
- set-30 (MYND-type domain-containing protein)
- set-20 (SET domain-containing protein)
- prmt-6
- set-13 (SET domain-containing protein)
- nuaf-5 (Arginine-hydroxylase NDUFAF5, mitochondrial)
- Y34B4A.7 (Methyltransferase-like protein 13)
- metr-1 (putative methionine synthase)
- prmt-4
- mes-4 (Histone-lysine N-methyltransferase mes-4)
- dot-1.1 (Histone-lysine N-methyltransferase, H3 lysine-79 specific)
- set-25 (Histone-lysine N-methyltransferase set-25)
- F22B7.9 (uncharacterized protein)
- R08D7.4 (Complex 1 LYR protein domain-containing protein;Complex1_LYR_dom domain-containing protein)
- tag-72
- C35D10.12
- alkb-8 (Fe2OG dioxygenase domain-containing protein)
- C27F2.4
- F40F9.10 (tRNA(Phe) (4-demethylwyosine(37)-C(7)) aminocarboxypropyltransferase)
- thum-3 (THUMP domain-containing protein)
- etfm-1
- set-15 (SET domain-containing protein)
- henn-1 (Small RNA 2'-O-methyltransferase)
- vkmt-1
- C52B9.8 (Methyltransferase-like protein 13)
- set-11 (SET domain-containing protein)
- comt-2 (Catechol O-methyltransferase domain-containing protein 1)
- set-17 (Histone-lysine N-methyltransferase set-17)
- nuaf-7
- M01E11.1 (Protein-S-isoprenylcysteine O-methyltransferase)
- set-6 (Histone-lysine N-methyltransferase set-6)
- met-2 (Histone-lysine N-methyltransferase met-2)
- C53A5.17 (tRNA (guanine(37)-N(1))-methyltransferase)
- C17E4.11
- set-2 (Histone-lysine N-methyltransferase set-2)
- prmt-1 (Protein arginine N-methyltransferase 1)
- met-1 (Histone-lysine N-methyltransferase)
- pcm-1 (Protein-L-isoaspartate O-methyltransferase)
- metl-18 (protein-histidine N-methyltransferase)
- set-29 (SET domain-containing protein)
- set-10 (MYND-type domain-containing protein)
- comt-5 (O-methyltransferase)
- comt-4 (O-methyltransferase)
- set-27 (protein-histidine N-methyltransferase)
- tyms-1 (Thymidylate synthase)
- comt-3 (Catechol O-methyltransferase domain-containing protein 1)
- set-26 (Histone-lysine N-methyltransferase set-26)
- set-16 (PHD-type domain-containing protein)
- set-12 (SET domain-containing protein)
- Y39A1A.21 (ATP synthase subunit C lysine N-methyltransferase)
- trm-1 (tRNA (guanine(26)-N(2))-dimethyltransferase)
- metl-9
- mes-2 (Histone-lysine N-methyltransferase mes-2)
- R119.5 (Protein-L-isoaspartate O-methyltransferase domain-containing protein 1)
- icmt-1 (Protein-S-isoprenylcysteine O-methyltransferase)
- F31D4.2 (Sugar phosphate phosphatase)
- coq-3 (Ubiquinone biosynthesis O-methyltransferase, mitochondrial)
- set-9 (Histone-lysine N-methyltransferase set-9)
- set-32 (SET domain-containing protein)
- set-23 (putative histone-lysine N-methyltransferase set-23)
- trm-61A (tRNA (adenine(58)-N(1))-methyltransferase catalytic subunit TRMT61A)
- Y48E1C.2 (carnosine N-methyltransferase)
- prmt-9
- set-19 (SET domain-containing protein)
- lin-59 (putative histone-lysine N-methyltransferase lin-59)
- E02H1.1 (putative dimethyladenosine transferase)
- set-8 (SET domain-containing protein)
- tfbm-1 (Dimethyladenosine transferase 1, mitochondrial)
- metl-1 (tRNA (guanine-N(7)-)-methyltransferase)
- trm-2A (RRM domain-containing protein;tRNA (uracil(54)-C(5))-methyltransferase)
- set-21 (SET domain-containing protein)
- comt-1 (Catechol-O-MethylTransferase family)
- metl-13
- D1053.2 (Histone-lysine N-methyltransferase, H3 lysine-79 specific)
- emg-1
- set-14 (SET domain-containing protein 14)
- set-1 (Histone-lysine N-methyltransferase set-1;SET domain-containing protein)
- set-18 (Histone-lysine N-methyltransferase set-18)
- set-4 (Histone-lysine N-methyltransferase Suv4-20)
- agt-1
- pmt-1 (Phosphoethanolamine N-methyltransferase 1)
- T14B4.1

GO term: methyltransferase activity
Catalysis of the transfer of a methyl group to an acceptor molecule.
Identifier: GO:0008168
Parent terms: is a transferase activity, transferring one-carbon groups
Child terms with annotated genes: C-methyltransferase activity (6); N-methyltransferase activity (59); O-methyltransferase activity (18); S-methyltransferase activity (3); RNA methyltransferase activity (40); protein methyltransferase activity (65); S-adenosylmethionine-dependent methyltransferase activity (106); DNA-methyltransferase activity (1); 5,10-methylenetetrahydrofolate-dependent methyltransferase activity (1)
